Organism: Mus musculus
Source: miEAA, GO Annotations indirect mature

microRNAs (15):
- mmu-miR-129-5p
- mmu-miR-15a-5p
- mmu-miR-15b-5p
- mmu-miR-16-5p
- mmu-miR-181a-5p
- mmu-miR-182-5p
- mmu-miR-1907
- mmu-miR-195a-5p
- mmu-miR-29a-3p
- mmu-miR-29b-3p
- mmu-miR-29c-3p
- mmu-miR-31-5p
- mmu-miR-322-5p
- mmu-miR-497a-5p
- mmu-miR-96-5p

microRNA set: regulation of proteinase activated receptor activity (GO:1900276)
